Disease: autosomal dominant intellectual developmental disorder 46
Species: Drosophila melanogaster
Database: Alliance of Genome Resources disease annotations
Description: An autosomal dominant intellectual developmental disorder that has material basis in heterozygous mutation in the KCNQ5 gene on chromosome 6q14.
Identifier: DOID:0080237
Synonyms: autosomal dominant mental retardation 46; INTELLECTUAL DISABILITY, AUTOSOMAL DOMINANT 46; KCNQ5-RELATED CONDITION; MRD46
Parent terms: is a autosomal dominant intellectual developmental disorder
Evidence codes: IEA electronic annotation

Associated genes (1):
- KCNQ (KCNQ potassium channel): implicated via orthology, IEA based on KCNQ5 (Hsa)
